CAY10746
Homo sapiens, Probes & Drugs

Targets (5):
- LIMK2 (LIM domain kinase 2): biochemical pActivity 7.34
- ROCK2 (Rho associated coiled-coil containing protein kinase 2): biochemical pActivity 8.52
- PRKG1 (protein kinase cGMP-dependent 1): biochemical pActivity 6.24
- ROCK1 (Rho associated coiled-coil containing protein kinase 1): biochemical pActivity 7.84
- AURKB (aurora kinase B): biochemical pActivity 5.91
